positive regulation of biological process (part 1 of 2)
Homo sapiens, Harmonizome dataset GO Biological Process Annotations 2015

Any process that activates or increases the frequency, rate or extent of a biological process. Biological processes are regulated by many means; examples include the control of gene expression, protein modification or interaction with a protein or substrate molecule. (Gene Ontology, GO_0048518)

Link: http://amigo.geneontology.org/amigo/term/GO:0048518
Set type: biological process

Genes (4753):
BICD1, CAPN7, ADGRG1, MYL3, DPP4, OTX2, RALGDS, LDB1, MAPK13, DENND1C, ELK1, DIO3, FLCN, DNPH1, MDM4, TRAF3, TBX18, IQSEC1, C2CD5, SYVN1, MMP2, EIF2B3, ARHGAP10, PKDCC, SH2D1A,
PATZ1, PSMA3, SGIP1, AQP3, OVOL2, IRS4, BMPER, TESC, PAEP, KLF4, PPP4R3A, STRA13, IL26, MNDA, ZFP90, MLLT10, SHQ1, GREM1, USP6NL, C2CD2L, NUMBL, CREB3L4, LARP4B, TET1, BMAL2,
CFD, LPIN1, POLR3C, MC3R, ICMT, LTB, SHC1, MMP14, SMAD4, RBCK1, HLA-DRB1, VCAM1, TACR1, THEMIS2, F10, SEMA4D, SDC4, CTTN, FRZB, SDCBP, CACNB3, LMX1B, PPP1R12A, NR1H3, TBX20,
SNAI2, CEMIP, ELP3, NCOA3, ACP3, SGSM2, TBC1D24, GRAP2, ATF6B, TSC22D1, SASH1, MLX, TGIF1, NRF1, NEUROG2, ANP32B, SYNJ1, AKR1C2, ILDR1, PSMA5, RHEBL1, AVP, RNF20, ADAP2, CBL,
JAG1, TOX3, IL16, CHURC1-FNTB, ARHGDIB, POLR2E, TREX1, RNF146, CSK, MAP4K1, RASGEF1C, ITPKA, XRCC2, MSTN, HMOX1, RRAGB, GNL3, MAF, NPS, CDC16, PIK3R4, TRIM34, NOD1, BUB1, REL,
ATP8A1, RASA4, MIA2, TAGAP, GPM6B, CCNA2, CTSK, RDX, PSAP, LCP1, FHL2, YWHAH, FMN1, SPAG8, PKP2, GMFG, PLCG2, SLC44A4, RSU1, ADCY6, HEYL, CREM, LIMK1, LACRT, CUL4B,
RRAGD, KIFAP3, MYB, TAF4, PSMC3, TBX2, FASN, CSRNP3, VLDLR, PRPF19, CD3D, RPGR, MAP10, ERCC2, CACNA1D, RNF168, PDZK1, GPC1, ZSCAN21, CARD9, WASF3, STX7, ZBP1, CDC20, FGD6,
PLG, SMARCA4, GSTM2, MEN1, IL31RA, ADCY10, PDE6G, CLRN1, HOXA13, ACAP3, CASP7, GLRX, IPO5, RASGRP2, PSMD7, CTC1, PCM1, CADM1, CFP, ASXL2, RPS4X, POLDIP3, ARAF, VNN1, CCND1,
CD74, CASP10, TRPV3, MYO1C, ANK1, JTB, HIF1A, FBXO8, CASP2, TCEA1, CDCA7L, CX3CL1, FNTA, CCDC80, RHNO1, PRKCH, IL20RA, CUL7, PNLIP, IGFBP4, GRM4, LRRK1, INCA1, RIC8A, CHERP,
KLKB1, CHRM3, DEAF1, BMF, IKZF1, DTNBP1, BRCA1, CXCR5, PHIP, MYLK2, CARM1, LEO1, NR2E1, UTP11, RGS12, RASAL2, SYNJ2BP, IL10, POLR3D, APC, RGS21, PSMA6, IL13, PSME4, CD24,
SMAD1, MEF2D, PLRG1, SNAP25, MERTK, MAP3K1, C9, PAK3, TCAF1, ACSL1, ZFAND2A, SULF1, FCN2, CD3G, SPTA1, ZKSCAN3, MECOM, EPHA3, GM2A, MOSPD1, PTK2B, LMO2, LCP2, OPHN1, DKK2,
FGF8, RIC1, NFATC2IP, FGR, SYT3, ATAD2, SNX6, KDM8, SCIN, KLK6, SURF4, IFNA7, MAP2K7, ASPH, MIEF2, NCOA1, JUNB, RAB21, PRKAB1, DMRTA2, CDKL5, NPY2R, ZNF148, KLHDC3, DENND3,
CLIP3, SOD2, VPS28, PSMD8, E2F8, POU2F1, TNFRSF4, IL17A, GIPC1, PLEKHA1, RAMP2, HOXA11, HGS, CCKBR, ELAPOR1, TNFRSF11A, IL17RA, HCK, NDFIP2, NPM1, ARHGEF26, TICAM1, PDIA6, RGS5, APH1B,
RAB15, RGL1, NPPC, PSMB8, EBF3, TGFB3, LFNG, PRKAR1A, KMT2E, BTC, SHANK3, TUSC2, SEC24A, NELFCD, MIEF1, KDM6B, FOXE1, FOXC1, CREB3L1, ACTR3C, ITPR2, SHARPIN, POLR1D, SMOC1, PSMA8,
NCK1, CPS1, OMA1, APOB, STARD10, MMP17, IRAK2, GIT2, CCL3, WNT6, ANKRD54, PTPN2, RNF112, MPP7, PSMB11, SHOC2, TMOD3, SYK, NUB1, SLAMF1, DUSP15, CRIPTO, MAOB, WNT3A, BBS4,
OGT, WNT9B, MLXIPL, SRPRA, AIFM2, ADRA1D, BNIP3L, DUSP12, PRAMEF17, KAT6A, LGALS1, RGS8, ECM1, CDKN1A, CRACR2A, LTC4S, SIRT4, RAD51B, ODC1, CTSS, GAK, ATF6, LMNA, GDF2, RELB,
LMAN2, YTHDC2, RARA, PSMD2, SPARC, NET1, PDCL3, BRDT, IFT57, PIWIL2, DACT1, FBH1, GLIS3, NDP, SUDS3, NCOR1, RNF220, PRKRA, CX3CR1, DAB2IP, KCNMA1, PTPRJ, PPARGC1A, ICAM1, SUPT3H,
AKT2, MC5R, CHGA, PIAS1, RTF1, F2RL1, EFNA5, VPS4B, CHUK, PGLYRP3, FHL1, NTRK3, ETV4, PXN, NIBAN1, PPP2R1A, PDGFRB, LAMTOR1, RNF8, RAP1B, ANGPT2, NSUN4, ATRAID, FSHB, MIER1,
RACK1, ACACA, LPAR1, MZB1, GRHL2, SPIN1, ACADVL, GRHL1, NQO1, FITM2, C1S, HLA-DRB5, SOS2, PARK7, SNCA, SRPK1, SEC31A, RAP1GDS1, PAX7, GTF2H3, LY86, CDC14B, HNRNPK, RUNX3, EED,
CR2, GZMB, IL36B, NRDC, EDAR, ANKRD6, CDX1, COL16A1, RYR2, BEX1, TGFB1, C3, MACROH2A2, TRIP4, TNIK, SULT1E1, ADCY9, NOBOX, CASP3, UHRF2, SCRIB, GFPT1, FGF9, DHODH, RGS6,
CDC23, AGT, PYM1, YAP1, TRIB1, CHD6, EDIL3, TIMP1, VAMP8, TOM1L1, RAB3IP, SARM1, TWIST1, TBC1D30, VHL, MED12L, FOXD1, HOXA2, MLYCD, TAF12, WAPL, CARMIL2, MYF6, CCR1, MCF2,
DDX3X, FLT4, BCL2, MYOC, YBX3, SUN2, TPX2, DCC, PIK3R5, CYP1B1, ITGA1, CTNNBIP1, PHLDA1, RGS7, ZNF746, GNAT1, KCNA5, KCNJ11, NODAL, ANAPC1, MYOCD, OAZ3, GUF1, NPY5R, ACTR2,
NF1, KLB, GALR2, PTPN23, TNFSF13B, NEDD4, FOXM1, FBLN1, ZNF335, DSTN, ANXA2, PSMB2, MT3, TRIM38, HOXC13, PSMD14, ABCD2, SHC4, STK39, HRAS, TCF3, SHH, KL, ITGA5, TRIM35,
DENND6A, CMTM3, CAMK2B, TRIM25, MATK, ARF4, NFKBID, ISG15, BOC, BMPR1A, SHANK1, ITGB1BP1, GNAL, IKZF2, PHF5A, TNFSF18, MAP3K5, GPC3, NIPBL, NLGN1, PADI2, SRF, BCLAF1, CGA, PGAM5,
ARPC5, UBE2E1, IP6K2, FXYD1, SCIMP, SOCS5, ACE2, SNF8, LPAR3, RAPGEF5, ROBO1, CTH, RANGAP1, GCM1, ARL2BP, PPP3CB, MAPK8, KLF10, WASF1, UBR5, TNFRSF1B, TBL1X, PTH, PNPT1, NKX2-2,
FGD5, CD53, GNAS, SCARF1, IL4, MSGN1, SIGLEC1, SMARCA2, ARHGAP12, NFYB, CDC50B, RIGI, MVB12B, MED6, AGTR1, CASK, NPNT, APOA1, MMP15, RAG2, FURIN, CNBP, CAVIN4, ATP11C, FSHR,
GATA3, DUSP26, ALOX5AP, GDF5, MSX1, SUPT16H, FBLN2, PIK3CG, PYGO1, CCR3, MAP3K11, FN1, CNOT8, S100A13, FCER2, GCK, LRRTM2, ABRA, HIC1, HBEGF, AURKB, B2M, PPIE, QKI, NSD2,
SIRPG, GDF15, SLC30A8, SSTR4, NIF3L1, FOXK1, NKAP, USP21, LGALS9, BRCA2, GABPB2, CD38, LRG1, ADGRA2, MYBL1, MACC1, CMKLR1, GRM6, BLOC1S6, ITGB1, PTK6, NOTCH1, PLEKHG5, SPI1, HRC,
GMFB, DBNL, RGS10, ESRRA, ING3, NDUFS4, DENND5A, AR, BRAF, SIPA1L3, NR5A2, CD1D, TRPC3, CTSC, HOXA7, SIX1, PPIH, RSF1, IFNW1, DTX4, PIAS4, IFT74, RASA4B, SERPINE1, NCBP1,
OXTR, FZR1, PDCD10, SERPINB3, PTGES2, NFYC, KLF13, PTK2, ARHGAP31, SLC25A27, TET3, RFXANK, DDN, HERC1, FRS2, REST, KAT6B, NFKBIB, ONECUT2, TRIM16, ACACB, UTRN, GSTO1, IRF2BPL, LRP5,
KIF5B, DENND1A, CYP1A1, CDKN1B, TRIOBP, FBXO5, WIPI1, DUSP4, TSPAN5, TRIB3, NEK6, DENND6B, TLR6, PLPP4, ROMO1, NDRG1, ARID4B, ADA, ACTN4, RAN, TAF8, NFYA, NAT8B, ACVR2A, HNRNPLL,
CSPP1, HOXD8, NCOA6, PICK1, CHN2, SFRP4, TBC1D12, POU4F3, ELF4, SRI, SRPRB, ASCL1, STXBP5, ECM2, COLEC12, PHLDA3, ITGAV, GPR52, SERPINB7, CDK10, BCL9, GNA13, NOL8, SPG21, BMPR1B,
PRAMEF15, ASH1L, DOCK11, COMT, ABCA7, INSIG2, DDX11, HLA-DQB2, CENPE, NLRP1, OLFM1, POT1, SATB2, ACTG1, ABCA12, ITCH, CSNK1A1, EPHB3, FIS1, ARHGAP15, STX3, PFKM, MEIS1, FCRL2, OVOL1,
PLEKHG4, GAB2, TAF1, ACVRL1, RELL2, OR2A4, STK25, ULK1, RPS6KB2, ITSN1, GPD1L, CSF3, RAPGEF3, MAPK12, DUSP6, SUMO3, ACVR1B, NEO1, AZGP1, RAB7B, SFPQ, JAML, APOE, BLNK, CLIP1,
NRG3, GRM5, SH3BP1, SYTL4, AGAP6, PPP1R1C, PSENEN, KIF23, MBTPS2, CRHR2, MYO3B, PCP2, RNF139, MYO1G, UBE2D2, SREBF2, CTSB, SLC35B2, TRIM32, AXIN1, FTMT, OSBPL8, GPM6A, LSM11, TRIM39,
CIRBP, ELP1, HDAC1, FBXL15, BCAP31, PNMA3, DENND4B, ADD1, VANGL2, DUSP3, CARD10, TET2, SORBS1, PC, MAP2K4, CDK5R1, TMPRSS2, CRB2, SYCE3, CSNK2A3, ADAMTSL4, BMP3, SMAP2, TCF7L2, MYOG,
TSPAN6, BNC1, ZNF488, NOS1, MAP3K15, CAP1, CR1, SIRT7, CHRM5, EGFLAM, NR2F2, COBL, RHOB, DKK1, SMARCD1, FCGR2A, UBE2V2, KCTD20, STAT5B, RBM22, ASF1A, KLK14, INHBC, MAPT, MELK,
ESPL1, TOR1A, FAM170A, CACNA1H, DOCK2, EEF2, BCAR3, ACLY, CDK6, PPIA, TRIM27, IFIT1, PACSIN1, WNT9A, TOR1AIP1, METRNL, NR4A2, FZD1, CDC123, HOXA5, UBE2C, COP1, MEIS3, GADD45G, EI24,
SERINC2, MRTFA, SIX6, SOX15, CAMK2D, BIRC5, RAB5A, DDRGK1, GOLPH3, LTBP3, OAZ1, CTBP1, PTPRD, KAT5, APOC2, PAG1, AQP2, POLR3F, TPD52L1, AQP1, EYA1, FKBP8, DDAH2, FOXP1, SPHK2,
FOXI1, SUMO2, APEX1, PRG3, STC1, NAT8, SEMA7A, TULP1, ADRA1A, ERBB4, ASAP2, DAP, PLXNB2, POMC, PAX8, PLTP, PFN2, RAPSN, CCNK, PRR5L, TNK2, PARD3, SERP1, DNAJB9, GRN,
BAD, ARHGAP19, UBE2L3, MAGEC2, SNRNP70, CHMP4C, TRAF5, PRKD1, ZNF287, ZNF346, BTRC, OLIG2, NOS1AP, RAB29, RSAD2, HTR2A, TBXA2R, CHN1, ESM1, PDGFA, WNT1, FFAR3, AGAP5, POU4F1, ZEB1,
SCP2, H2AX, SUCO, MRTFB, CDK1, UBC, S100A8, ATP2A1, H3-5, TBX6, MNAT1, THOC1, COL26A1, SLC25A6, SMOC2, IQGAP1, SLAIN2, NR0B2, CYP4A11, ATF3, SLC20A1, SUPT4H1, AHR, GCH1, FARP1,
FOXN4, CCNQ, SMO, GUCA1A, MED13, KLF1, CBLN1, DAXX, CHMP2B, PPID, DAB1, CDX2, IFNA5, RAPGEF2, DAOA, PDGFC, CDC27, ITK, NMB, TNFRSF12A, NR6A1, INSR, TAC4, ESR2, CLPSL1,
ATR, ADAM10, DENND5B, STK3, CXCL9, GCLM, VEGFA, USP34, RIPK1, ADCY1, MED16, FUZ, NEK10, TXN, SAA1, PLAA, MAPK11, RGS17, GOLGA4, HSPBP1, SYDE1, VTCN1, UPF3A, MED12, P2RY1,
ARHGAP5, GRK1, LMNTD2, WIF1, CLTCL1, SULF2, HAND1, PTPRM, MRAP, MYO6, EGF, UBE2N, STAP1, LAMC1, TNIP2, RGS14, TFPT, ZNF398, CTCF, CDC73, FGB, PROX1, GKN1, PLA2G5, ARID4A,
ZNF496, RBPMS, CXCR2, TBC1D10B, SPRED2, WNT8A, SYMPK, DEPDC5, HIF1AN, CTNNA1, SKP1, UNC5B, MED4, ADNP2, IL25, LOC101060321, RP2, GCLC, WASL, RER1, PLA2G10, RALGPS1, RHOD, HBP1, CIT,
KCNE1, PSMD11, LIME1, RBMS3, NPAS3, ADCYAP1, ZNF281, EIF5AL1, LMO3, USP47, IL9R, CXCL8, RNF4, ATF4, SFN, NACC2, PPRC1, RGS18, TPD52, RPS6KA5, PLEKHG4B, FZD10, RAB27B, ZFP36L2, KLF7,
PRDM9, TRIM23, ZC3H12A, CRCP, TEF, LAX1, UNC13D, PDE6H, PRSS8, NDRG4, ADCY4, FAM162A, PGLYRP2, SQSTM1, MELTF, CHD8, RCC1, DBF4, CNOT6L, TLR10, RAB3D, EGR2, RAPGEF4, PACSIN3, ETV5,
RBPJ, FASLG, NELL1, TMEM102, TIGAR, ARAP2, ARHGAP8, NKD2, HMGB1, CAPN3, VAV2, BCL2L1, F11, CENPV, TRAF3IP2, KLF11, FBXW8, CRKL, NR1I3, HSPD1, HLA-DRB4, ITSN2, ETS1, CRTC3, AVPR2,
TBC1D19, DNAJC2, ARRDC4, POLR2B, TRPV4, GRAP, HEXB, ZNF750, TERF2, SAP18, RIMS1, STK4, HOXC11, NAMPT, C1RL, CASP8AP2, NRXN1, TCF21, FGFR1, TRIM37, BCL6, NSMCE4A, PRLR, MYSM1, NFE2L1,
CUX2, ATXN1, FOSL2, LBH, RORA, YWHAQ, MAD2L1, POU3F3, EIF2AK2, HDAC6, PSMB3, SRC, APAF1, EXOSC2, SH3BP2, EPHB2, EXOSC4, RFC1, ETV6, TMEM79, ING2, BCL2L11, EVI5, TP53BP1, LSM10,
ELMOD2, WNT2, ARHGEF15, SEC22B, NDNF, DIAPH1, HMGA2, RICTOR, ADORA2B, ILK, PRKACA, SGSM3, YWHAZ, ERCC3, TMOD2, CXXC5, TNNT2, WNT10B, FOSL1, PITX2, WDR48, CD248, SPEN, RSPO1, BID,
SMC5, TNIP3, ADCY2, HSPA2, MOG, COPS8, RXRG, RALGPS2, JMY, AXIN2, CD59, ESRRG, CLEC4E, PPP1R7, SOX9, PRRX2, PPP3CC, BBS7, ADAR, DAZ1, OSMR, CDKN1C, CNEP1R1, RAD50, ACIN1,
NHLH1, RNASE10, HHEX, SNX4, LHX2, SCARB1, PHF19, GSK3A, FYB1, DENND1B, ZSWIM2, ABHD14B, PSME3, TSG101, TRH, ATOH1, TBC1D22B, RASSF5, RTKN2, ATMIN, TASP1, FYN, HYOU1, GDI2, CDK5,
B3GAT3, FGF21, BEND6, USF2, FZD2, CASP8, ADRB3, MPV17L2, CYFIP2, PRKAR2A, PHF1, SORBS3, ILF2, BPTF, TAF9, PSMD1, PODXL, SPRED1, PSMD9, PDCD6, PLK2, LTA, KIRREL1, S100A7, CAPG,
PLXNA3, LRRTM1, NEUROG1, ARFGAP2, PRKCE, MTOR, TCEA2, TPR, LRRK2, SSBP1, RAPGEFL1, SCAP, HOXD11, UHMK1, ABI2, KLF15, DDB1, HPSE, PANX1, BAZ1B, ARX, CRLF1, ABCC4, TENM3, RFXAP,
EIF2A, TRIM11, PIK3AP1, ADAM9, PAX2, ALS2CL, MMP24, LYST, TUT4, STOML2, AIM2, TRIM62, CD34, FFAR4, DNMBP, EBI3, DVL3, ANKRD17, ATG7, IQSEC2, ENG, SOX2, RETN, RPS15A, RPH3AL,
PLP1, NFIB, DNMT1, FPR1, IL15, TPH1, BLOC1S5, SLA2, SIX2, VASP, CNOT1, SLC39A5, PGLYRP1, IFNL1, FRAT1, HDAC2, FGF7, ANAPC11, STRA6, MYCN, UTF1, MAS1, PRKAG2, RGS22, KLF5,
TSSK4, SMAP1, PFKFB1, AMOT, PRL, MASP2, STX5, ARHGAP33, TOR1AIP2, NCOA7, GLMP, FNDC5, DCSTAMP, ATP2A2, LHX5, PSMF1, F2R, DIABLO, FEZF2, ARL2, GPX1, TWIST2, PLCB1, FGF16, GSDME,
KDM5A, RLN2, S100A1, EGR3, SCYL2, MTNR1A, SH3D19, EBF2, FOXJ1, BMP1, MINK1, ARHGAP17, MCAM, GPR68, GUCA2A, HELT, PINK1, LPL, AACS, NANOS2, FOXL2, EMD, SPAST, MMP9, SENP2,
HLA-F, STAR, PTPN11, GTF2F1, GDF11, SHB, KDELR3, HEBP2, GALR1, ADRB1, NINJ1, INTU, PLCE1, CYTH2, PCOLCE2, NHEJ1, LTBR, POLR2F, ARHGAP9, PTGIS, HIPK1, RBMXL1, ADM, P2RY2, HTR2C,
TRIM28, L1CAM, AZIN1, PCSK9, SNX13, KDM1A, GDI1, USP2, PYCARD, SEPTIN4, FNIP1, TLE5, PELI1, HLA-DRB3, GHR, TBC1D2, GTF2H4, PF4, IRAK4, ARRDC3, ZC3H8, ATXN1L, GABPA, RAPGEF1, TFF2,
MTPN, SLN, RAB1B, MAP2K5, LAMA2, TTLL6, NPRL3, IL24, ZPR1, CCM2L, HJV, ATAD1, PRAMEF2, RB1, EPS8, BIRC3, CITED2, VIL1, TNFSF14, LAMP1, WNT5B, ARHGAP27, ROBO2, DOCK3, IL33,
HNRNPD, GHRL, UCN3, STK11, DNAJC3, TMIGD2, CACNB2, FIZ1, DDIT3, F7, AGAP7P, SLA, EPHB1, AKT1, IL7, IKBKB, TMEM250, NCR3, BLOC1S2, GDF6, RPTOR, RPS6KA1, FHL5, PLD2, IFNL3,
CIAO1, FAM13B, UNC5CL, HGF, SART1, MAPK8IP2, CPT1A, ANGPT1, ATP1B1, EPO, SUZ12, TFAP2D, DENND2D, ACAP2, MYORG, PA2G4, MRE11, HNF4G, PPP2R5B, BRD4, OAZ2, CELA1, ARHGEF10, SH3BGRL, XRCC5,
JCHAIN, PSMD12, CREB3L3, LRRC15, MYO18A, ESRRB, FLT3LG, PELI2, BMP8A, APOC1, YWHAB, BAIAP2, KDM7A, CSNK1D, CIMAP3, ASB9, SCX, IFT88, JUND, CLEC6A, MAML1, ALB, SREBF1, EPAS1, CREB1,
ANGPT4, AMER1, NGEF, ATP6V0D1, SCOC, SEC16B, PYURF, TRAPPC1, KRT6A, WFS1, SIRT2, PAXIP1, POLR2A, PGF, SDC1, GADD45B, CAPRIN1, NCKAP1L, KNDC1, PTGS2, DERL2, SCGB3A1, UFL1, UBE2B, MOS,
ARHGEF9, ARHGAP32, SBF1, JDP2, LIFR, TBC1D3H, RUNDC3A, THBD, CAP2, PLK4, RHOQ, PDE2A, SAE1, HMBOX1, MVB12A, GATA5, TLR3, TOB2, PSMD13, POU1F1, CDC50A, PAOX, NAP1L2, FOXP2, C6,
RAC2, SLC50A1, S100A6, WHRN, ARHGEF40, HELZ2, CTF1, TBR1, HYAL2, BSX, DMTN, PSME1, ITGAM, ZFP64, TFB2M, CFL2, GFI1, GAL, NTRK1, DNM1L, RUSC1, PKHD1, ELMOD1, ZFP36, CDCA2,
MARK2, VIT, SP7, DNAJA2, NFAT5, HPN, CYB5D2, SYT7, MAPK8IP1, IFNB1, TLE1, FGF1, SYT9, SIX3, CASP1, INHBE, MCF2L2, ZBTB1, STIL, DICER1, RINL, TLR2, BHLHA15, NCKIPSD, CCK,
ASAP1, HMGCR, FOXA1, ABCB5, CYCS, POLR2K, IL12RB2, ATP1A1, HILPDA, INHBA, BCAS3, PRKN, CD40, PPP3CA, ALOX12B, DBI, ZIC2, DIRAS2, OSR2, TNKS, KSR1, RARB, CDC45, GATA2, SETD1A,
CD274, ITGA8, ADORA2A, SOX7, NHERF1, SERINC1, FOXH1, UBE2I, ATF7IP, FADD, ACTR3, INHA, DFFA, C4BPA, ZBTB38, GPR37, SCG2, SAFB, MBL2, TBC1D10C, CALR, EVL, HDAC4, SLC35F6, RAPGEF6,
CYTH4, KLK5, RAB1A, MAP3K19, VIPR1, RNF31, FGFBP3, DHPS, SOCS2, SUPT5H, LSM14A, FGF13, ADIPOR2, GPRASP3, MED21, CCNE1, GLRA1, SPRY2, PDE3A, CAV2, TRIM67, SLC6A1, CCL26, NKD1, SBF2,
HSPB1, NEURL1, NEUROD6, EIF2AK3, IER3, SOCS4, SNX9, CHRM2, MAPK8IP3, HOXD9, CD14, IL17B, AP3B1, DDX5, OSBPL7, ADORA3, AVIL, TRIB2, DLG1, ZBTB16, ARL6IP5, MYOD1, ZNF580, PLEKHG6, EDNRA,
NKX2-1, AIF1, KDM4C, GDPD5, CFHR1, ERAP1, GATA1, SUSD4, CADPS2, NDEL1, RRAS2, GLI3, FGF10, GML, PLPP3, GIP, NRIP1, IL6ST, TNFSF13, SYNE2, RBL1, FBN2, AMBRA1, ITM2C, KCTD13,
LIMD1, BTN3A1, PAX6, NOX1, PDGFRA, ARID1A, PROP1, HHLA2, NKX6-1, TCF12, NMU, HEXIM1, SMAD9, ANK3, EGR1, NMT1, RPS6KA4, PFDN2, REG3A, ELP6, FOXF1, CASP9, GUCY1A2, KATNB1, TBC1D23,
HTRA2, MC1R, HSD17B12, KCTD11, ELK3, TNFSF9, STAU1, NPR1, NFATC2, AAK1, ESPN, LITAF, EBF1, NID1, FOXO4, RASGRP3, RASL11A, DOCK7, IL5, IL19, POU2F3, TAF1L, SBNO2, PTHLH, SPON2,
RBPJL, ASAP3, ATF5, ATP2C1, SOD1, GRK5, ABL1, KLF6, ATF2, FCER1G, IFNA4, HES1, NLE1, CLEC7A, SS18, IFNA16, AHRR, HDGFL2, NCF2, TNFAIP3, AKNA, NKX2-6, CAPNS1, SKI, ROCK1,
NKX2-3, MLLT11, LIPG, PKD1, PPP2R3C, IL34, NLRP3, LMF1, TRAF7, GNAO1, LEP, SYNGAP1, PIK3R1, HOXA1, GCGR, SH2D3A, TARBP2, ITGB3BP, RASA1, NPSR1, IFNA21, LATS1, ALDH1A2, GPR55, ALYREF,
IFNA17, PLSCR1, GTF2H1, DYNC2H1, BIRC2, MAL, CYP7B1, LOXL2, NFIX, TNFAIP6, IL1A, FLNA, GATA4, HRH4, OBSCN, OBI1, KDR, KCNN4, TRIM56, SMARCC2, SPDYA, ID2, CEBPB, ELP5, ARHGEF19,
ARHGAP20, SCN1B, MAVS, STAT1, ACTN2, PLEKHG3, TAF15, LEFTY2, MGST2, RPS6KA2, ANAPC10, CTDP1, GLUL, GNG3, TNFAIP1, WTIP, TBC1D8B, IRF5, TEAD3, GTF3C4, CRK, PDF, AJUBA, DENND2A, RAX,
TCIRG1, TBX5, GTF2A2, CIDEB, TAOK2, TGFB1I1, PSMA4, CHP1, CIB1, POR, AHSG, TFCP2L1, EPB41L5, TAP2, HLA-E, GEN1, POLR2D, GJA1, ANAPC4, RRAGC, STX4, BRPF1, CD27, MIXL1, AKAP12,
PIAS2, NOTCH4, SMYD1, DOCK6, PLK5, WAS, ACVR2B, SOST, PLA2G2A, MAPK7, MAML2, HMGA1, SASH3, RAI1, CLPS, PELI3, NR1H4, PLK3, RAP1GAP2, NPTN, DNAJC27, CCL7, KRT1, TRIM14, ANKRD49,
PALM, CD55, ARHGEF10L, GCKR, DHX33, TBX3, RNF25, RAD23A, HOXB9, KCNE5, CYTH3, VDR, TRADD, PSMB6, CSNK2A1, NR2C1, PSMB5, DRD1, LAMTOR4, CTSL, DYNC1LI1, HOXA10, TAC1, NRP1, HCST,
C2, MYO3A, ABL2, PIAS3, KDM3A, RAB25, RNF14, CTSG, DUOXA1, IL18, ADCY3, PDE1A, FCER1A, ZNF268, BIRC8, CA7, SRPX, KIF14, UBE2M, EEF1A2, ARHGEF11, DPP6, ZXDA, MZF1, POLR2H,
UBE2A, GUCY1A1, JAK3, GRK2, PIGA, PIK3CB, MFF, VGLL2, MOB2, TTK, P2RX1, EIF2B4, ARPC1B, STIM2, NPR3, LPAR2, GIPR, CDK5R2, MAP3K7, CD4, UBA2, FHOD1, DNAJC1, PROK1, CLN6,
MED14, BMP5, EVX1, CD37, SNX18, RAB3GAP2, IL12RB1, CAMK1D, CCBE1, RAP2C, SP100, RAP1GAP, IHH, EDN1, TP53, ANO6, RNF6, SECTM1, ADRA2C, BDNF, RET, CFHR5, AVPI1, AIMP2, RFX4,
ARAP3, BCL9L, MSH6, NRK, ECT2, VWCE, DDX39B, NCK2, ARHGAP1, IFNL4, BABAM2, ENPP4, PPARG, PAX9, MYO9B, DND1, CDK2AP1, ARHGEF7, RASA2, CCN2, PEA15, ADAP1, IGFBP2, CORO1A, PTGDR2,
HRH2, PLEKHF1, NUP62, KANK1, TRAPPC4, HOMER1, F12, CFI, ARG1, AMTN, TLX1, ACOD1, PAXBP1, CDK7, TIRAP, SMARCB1, DOCK8, CYLD, PTEN, GDF7, GPBP1L1, PCOLCE, TNFRSF13C, RHOA, SRGAP2,
CD44, FFAR1, TNRC6B, PXYLP1, LGR4, ARTN, SART3, MEF2A, CD86, ZBTB17, CUL3, ARHGAP30, BRCC3, CDK8, KCNQ1, ARPC3, TAOK1, PAN3, CD63, MAP3K21, RASAL3, NKX2-8, PPP5C, PPP3R1, MYRF,
BAK1, TP73, NFATC3, CTNNBL1, FEZF1, RHOC, ITLN1, TFDP1, EMP2, NEFL, NRL, CDC42EP4, PROM1, PFKFB2, TBC1D26, HMGB2, CTDNEP1, STXBP2, CD300A, C5AR2, SKIC8, PABPC1, RNF135, WNT5A, EYA3,
VAMP7, HEMK2, KALRN, C3AR1, GPER1, DRD3, HRH3, PRELID1, SMARCC1, UCP2, HOXB7, RAD51, ASH2L, XPO5, TOB1, LDLR, VEGFB, PHF8, LOC102723859, TSPAN1, BACH1, PRAMEF6, ZRANB1, MSH2, RXFP2,
OR51E2, ZNF292, FKBP14, FLI1, F3, CD83, RAB3B, ARID3B, MMP12, ADCY7, GNA15, CDC42EP2, TSPAN14, PCBD2, ENTPD5, SVIL, TPM1, TMEM101, MEOX1, SRPK2, SLC30A9, MAPKAP1, MAP4K5, LYL1, CD46,
ARHGAP29, PSMC6, MAGI2, POLR2L, NLRC5, ITPR1, CCDC88A, MRAP2, SETD3, TWF2, UTP15, ANKRD27, WHAMM, TACR2, IFI16, RAD9A, TSPYL5, HNF4A, IFT172, C1QTNF2, IQGAP3, CDC42EP5, JUN, IRAK1, ABCA1,
SPAG9, RLF, WWOX, NOTCH3, FGD1, ZNF516, ZNF622, NFIC, BMX, GLP1R, LYN, ASB4, PARP16, PTGFR, RAB8B, CEBPE, MAP3K9, ANKAR, HOPX, COA8, CHRNA3, GOLPH3L, ELL3, POU3F1, DGKI,
NTRK2, IRF3, KIT, PLA2G7, SGK2, BOLL, MAPKAPK5, PITX3, SERINC3, ARHGAP24, CREBL2, LASP1, DUSP19, ARHGAP23, EIF4E, CYP4F2, LAMTOR5, ALX1, TFAM, LGALS8, MAP3K3, MTCL1, SUB1, NEUROG3, CANT1
